Gene list: Venous thromboembolism (gene x gene interaction)
Species: Homo sapiens
Database: Harmonizome dataset GWAS Catalog SNP-Phenotype Associations
Link: https://www.ebi.ac.uk/gwas/search?query=Venous thromboembolism (gene x gene interaction)
Set type: phenotype
Association: gene-phenotype associations by manual GWAS curation
Measurement: genetic association by data aggregation from genome-wide association and other genetic association studies

Genes (19):
AK4, ZC3H3, YEATS4, FAM228A, PLXNA4, ARHGEF28, LYRM4, EFEMP1, CHRM3, DLC1, LOC102723686, PCMTD1, PAPPA2, DNAI3, LINC00877, MGLL, FBXO15, RSAD2, NAALADL2
